# PMC2844310__F3

Organism: Homo sapiens
Source: Harmonizome dataset PFOCR Pathway Figure Associations 2023
Set type: pathway

Relationship of NFKB to genes identified as "linearly" changing with age on the basis of cocitation analysis (Genomatix BibliosphereTM) is shown as a Bibliosphere image (Pathway Figure Optical Character Recognition, )

Genes (8):
DES, ECD, NFKB1, NOS3, NPHS1, RAMP2, TAFAZZIN, TIMP2

Study: PMC2844310
Link: https://pfocr.wikipathways.org/figures/PMC2844310__F3.html
